Gene list: autophosphorylation
Species: Homo sapiens
Database: Harmonizome dataset GeneRIF Biological Term Annotations
Set type: biological term
Association: gene-biological term associations from literature-supported statements describing functions of genes
Measurement: association by literature curation

Genes (117):
- ADAM15 (ADAM metallopeptidase domain 15)
- AKT1 (AKT serine/threonine kinase 1)
- APOE (apolipoprotein E)
- ATG13 (autophagy related 13)
- ATM (ATM serine/threonine kinase)
- ATR (ATR checkpoint kinase)
- AURKA (aurora kinase A)
- AURKB (aurora kinase B)
- BTK (Bruton tyrosine kinase)
- BUB1B (BUB1 mitotic checkpoint serine/threonine kinase B)
- CAMK2A (calcium/calmodulin dependent protein kinase II alpha)
- CAMK2B (calcium/calmodulin dependent protein kinase II beta)
- CAMK2D (calcium/calmodulin dependent protein kinase II delta)
- CAMK2G (calcium/calmodulin dependent protein kinase II gamma)
- CASK (calcium/calmodulin dependent serine protein kinase)
- CCNT1 (cyclin T1)
- CDC42 (cell division cycle 42)
- CDK11B (cyclin dependent kinase 11B)
- CDK2 (cyclin dependent kinase 2)
- CDK9 (cyclin dependent kinase 9)
- CENPE (centromere protein E)
- CHEK2 (checkpoint kinase 2)
- CNN1 (calponin 1)
- CSF2RA (colony stimulating factor 2 receptor subunit alpha)
- CSNK2B (casein kinase 2 beta)
- DAPK1 (death associated protein kinase 1)
- DCLRE1C (DNA cross-link repair 1C)
- DDR2 (discoidin domain receptor tyrosine kinase 2)
- DOK2 (docking protein 2)
- EEF2K (eukaryotic elongation factor 2 kinase)
- EGF (epidermal growth factor)
- EGFR (epidermal growth factor receptor)
- EIF2AK1 (eukaryotic translation initiation factor 2 alpha kinase 1)
- EIF2AK2 (eukaryotic translation initiation factor 2 alpha kinase 2)
- EIF2S1 (eukaryotic translation initiation factor 2 subunit alpha)
- ERBB2 (erb-b2 receptor tyrosine kinase 2)
- ERBB3 (erb-b2 receptor tyrosine kinase 3)
- ERBB4 (erb-b2 receptor tyrosine kinase 4)
- FGFR1 (fibroblast growth factor receptor 1)
- FGFR4 (fibroblast growth factor receptor 4)
- FLT3 (fms related receptor tyrosine kinase 3)
- GSK3B (glycogen synthase kinase 3 beta)
- HCK (HCK proto-oncogene, Src family tyrosine kinase)
- HSP90AA1 (heat shock protein 90 alpha family class A member 1)
- IGF1R (insulin like growth factor 1 receptor)
- IKBKB (inhibitor of nuclear factor kappa B kinase subunit beta)
- INSR (insulin receptor)
- IRAK1 (interleukin 1 receptor associated kinase 1)
- IRAK4 (interleukin 1 receptor associated kinase 4)
- ITGB3 (integrin subunit beta 3)
- ITK (IL2 inducible T cell kinase)
- JAK1 (Janus kinase 1)
- JAK2 (Janus kinase 2)
- KDR (kinase insert domain receptor)
- KIT (KIT proto-oncogene, receptor tyrosine kinase)
- LRRK1 (leucine rich repeat kinase 1)
- LRRK2 (leucine rich repeat kinase 2)
- MAP3K8 (mitogen-activated protein kinase kinase kinase 8)
- MAP4K1 (mitogen-activated protein kinase kinase kinase kinase 1)
- MAPK11 (mitogen-activated protein kinase 11)
- MAPK14 (mitogen-activated protein kinase 14)
- MAPK15 (mitogen-activated protein kinase 15)
- MAPK9 (mitogen-activated protein kinase 9)
- MET (MET proto-oncogene, receptor tyrosine kinase)
- MRE11 (MRE11 double strand break repair nuclease)
- MTOR (mechanistic target of rapamycin kinase)
- MYO3A (myosin IIIA)
- NBN (nibrin)
- NEK2 (NIMA related kinase 2)
- NEK7 (NIMA related kinase 7)
- NME1 (NME/NM23 nucleoside diphosphate kinase 1)
- NOD2 (nucleotide binding oligomerization domain containing 2)
- NOX1 (NADPH oxidase 1)
- PAK2 (p21 (RAC1) activated kinase 2)
- PDPK1 (3-phosphoinositide dependent protein kinase 1)
- PIN1 (peptidylprolyl cis/trans isomerase, NIMA-interacting 1)
- PINK1 (PTEN induced kinase 1)
- PLK1 (polo like kinase 1)
- PLK4 (polo like kinase 4)
- PPFIA1 (PPFI scaffold protein A1)
- PRKAR2A (protein kinase cAMP-dependent type II regulatory subunit alpha)
- PRKCA (protein kinase C alpha)
- PRKCQ (protein kinase C theta)
- PRKD1 (protein kinase D1)
- PRKD3 (protein kinase D3)
- PRKDC (protein kinase, DNA-activated, catalytic subunit)
- PRKG2 (protein kinase cGMP-dependent 2)
- PRKN (parkin RBR E3 ubiquitin protein ligase)
- PTGS2 (prostaglandin-endoperoxide synthase 2)
- PTK2 (protein tyrosine kinase 2)
- PTPN11 (protein tyrosine phosphatase non-receptor type 11)
- RAD50 (RAD50 double strand break repair protein)
- RET (ret proto-oncogene)
- RIPK2 (receptor interacting serine/threonine kinase 2)
- SCYL2 (SCY1 like pseudokinase 2)
- SHC1 (SHC adaptor protein 1)
- SKAP2 (src kinase associated phosphoprotein 2)
- SOCS1 (suppressor of cytokine signaling 1)
- SRPK1 (SRSF protein kinase 1)
- ST3GAL5 (ST3 beta-galactoside alpha-2,3-sialyltransferase 5)
- STK11 (serine/threonine kinase 11)
- STK24 (serine/threonine kinase 24)
- STK3 (serine/threonine kinase 3)
- STK38L (serine/threonine kinase 38 like)
- SYK (spleen associated tyrosine kinase)
- TAB1 (TGF-beta activated kinase 1 (MAP3K7) binding protein 1)
- TDP1 (tyrosyl-DNA phosphodiesterase 1)
- TRPM6 (transient receptor potential cation channel subfamily M member 6)
- TRPM7 (transient receptor potential cation channel subfamily M member 7)
- TTK (TTK protein kinase)
- ULK1 (unc-51 like autophagy activating kinase 1)
- VEGFA (vascular endothelial growth factor A)
- WNK1 (WNK lysine deficient protein kinase 1)
- YWHAB (tyrosine 3-monooxygenase/tryptophan 5-monooxygenase activation protein beta)
- YWHAG (tyrosine 3-monooxygenase/tryptophan 5-monooxygenase activation protein gamma)
- YWHAQ (tyrosine 3-monooxygenase/tryptophan 5-monooxygenase activation protein theta)
- ZAP70 (zeta chain of T cell receptor associated protein kinase 70)
